# Abnormal Organ Of Corti Morphology MP:0000042

Organism: Mus musculus
Source: Enrichr library MGI Mammalian Phenotype Level 4 2024
Set type: genes associated with a phenotype
Resource: http://www.informatics.jax.org/

Genes (46):
- Fzd4 (frizzled class receptor 4)
- Casp3 (caspase 3)
- CMAHP
- Sec24b (SEC24 homolog B, COPII coat complex component)
- Slc12a2 (solute carrier family 12, member 2)
- Bmp4 (bone morphogenetic protein 4)
- Myo15a (myosin XVA)
- Cdkn1b (cyclin dependent kinase inhibitor 1B)
- Tshr (thyroid stimulating hormone receptor)
- Spry2 (sprouty RTK signaling antagonist 2)
- Atp6v1b1 (ATPase, H+ transporting, lysosomal V1 subunit B1)
- Cdh23 (cadherin related 23 (otocadherin))
- Fgfr1 (fibroblast growth factor receptor 1)
- Gbx2 (gastrulation brain homeobox 2)
- Kit (Kit proto-oncogene receptor tyrosine kinase)
- Tmprss3 (transmembrane protease, serine 3)
- Slc26a4 (solute carrier family 26, member 4)
- Acan (aggrecan)
- Espn (espin)
- Cldn9 (claudin 9)
- Ptpn11 (protein tyrosine phosphatase, non-receptor type 11)
- Pax8 (paired box 8)
- Cachd1 (cache domain containing 1)
- Scrib (scribbled planar cell polarity)
- Vangl2 (VANGL planar cell polarity 2)
- Fgf20 (fibroblast growth factor 20)
- Ror2 (receptor tyrosine kinase-like orphan receptor 2)
- Slc44a2 (solute carrier family 44, member 2)
- Psap (prosaposin)
- Ildr1 (immunoglobulin-like domain containing receptor 1)
- Cys1 (cystin 1)
- Hoxb2 (homeobox B2)
- Jag1 (jagged 1)
- Fgfr3 (fibroblast growth factor receptor 3)
- Pax2 (paired box 2)
- Lama2 (laminin, alpha 2)
- Naglu (alpha-N-acetylglucosaminidase (Sanfilippo disease IIIB))
- Myo7a (myosin VIIA)
- Thrb (thyroid hormone receptor beta)
- S1pr2 (sphingosine-1-phosphate receptor 2)
- Pcdh15 (protocadherin 15)
- Atp2b2 (ATPase, Ca++ transporting, plasma membrane 2)
- Marveld2 (MARVEL (membrane-associating) domain containing 2)
- Pou4f3 (POU domain, class 4, transcription factor 3)
- Col11a1 (collagen, type XI, alpha 1)
- Wbp2 (WW domain binding protein 2)
